AKT2 (AKT serine/threonine kinase 2)
Homo sapiens, KEA3, PTMsigDB library

Content: substrates from PTMsigDB

Substrates (23):
ANKRD2, ATP7A, C2CD5, CBY1, CHUK, CTNNB1, EDC3, ESR1, EZR, FLNC, GAPDH, GATA6, H3C1, HTRA2, KHSRP, MAP3K5, PDK1, PIP5K1C, PPIF, RACGAP1, SH3RF1, WIPF1, XIAP
